GAD Gene-Disease Associations
Organism: Homo sapiens
Source: Harmonizome
Gene-disease associations curated from genetic association studies

bloom syndrome; leukemia, myeloid, acute; melanoma; myelodysplastic syndromes; preleukemia; skin neoplasms: RMI1
  disease cluster belonging to disease group cancer (Genetic Association Database)
adenocarcinoma; cervical neoplasm; uterine cervical neoplasms: TP53
  disease cluster belonging to disease group cancer (Genetic Association Database)
biliary tract neoplasms; carcinoma, hepatocellular; liver neoplasms: EGFR
  disease cluster belonging to disease group cancer (Genetic Association Database)
precocious puberty: IRS1
  The onset of secondary sexual characteristics before a normal age. Although it is difficult to define normal age ranges because of the marked variation with which puberty begins in normal children, precocious puberty can be defined as the onset of puberty before the age of 8 years in girls or 9 years in boys. (Human Phenotype Ontology, HP_0000826)
coronary stenosis; hypertension: APOE
  disease cluster belonging to disease group cardiovascular (Genetic Association Database)
lipid response: SCARB1
  disease cluster belonging to disease group metabolic (Genetic Association Database)
arthritis, rheumatoid; psoriasis; rheumatoid arthritis: LCE3B, LCE3C
  disease cluster belonging to disease group immune (Genetic Association Database)
diabetes mellitus type ii; diabetes mellitus, type 2; hypertension; insulin resistance; metabolic syndrome x; obesity: TNF
  disease cluster belonging to disease group metabolic (Genetic Association Database)
chronic obstructive pulmonary disease/copd; bronchiectatic disease: LTA, TNF
  disease cluster belonging to disease group immune (Genetic Association Database)
adenocarcinoma; colonic neoplasms; colorectal neoplasms, hereditary nonpolyposis; microsatellite instability: MLH1, MSH2, MSH6
  disease cluster belonging to disease group cancer (Genetic Association Database)
cardiomyopathy, dilated; dcm - dilated cardiomyopathy; disease susceptibility: LTA, TNF
  disease cluster belonging to disease group cardiovascular (Genetic Association Database)
adenoma; cushing syndrome; pituitary neoplasms: NR3C1
  disease cluster belonging to disease group cancer (Genetic Association Database)
dyslipidemias; insulin resistance: AR, CAT
  disease cluster belonging to disease group metabolic (Genetic Association Database)
follicular lymphoma: BCL2, BCL6, C6orf15, HLA-C
  A non-Hodgkin lymphoma that is characterized as an indolent non-Hodgkin's lymphoma and has_material_basis_in follicle center B-cells (centrocytes and centroblasts). (Human Disease Ontology, DOID_0050873)
cystic fibrosis.: GSTP1, TRB
  An autosomal recessive disease that is characterized by the buildup of thick, sticky mucus that can damage many organs. (Human Disease Ontology, DOID_1485)
kidney graft function: AHSG, CRP, IL1B, IL6, MPO, MTHFR
  disease cluster belonging to disease group immune (Genetic Association Database)
clozapine plasma levels: ABCB1
  disease cluster belonging to disease group pharmacogenomic (Genetic Association Database)
diabetes, type 2; macroangiopathy; microangiopathy: SOD2
  disease cluster belonging to disease group metabolic (Genetic Association Database)
graft vs host disease; leukemia; recurrence: HLA-A, HLA-B, HLA-C, HLA-DQB1, HLA-DRB1
  disease cluster belonging to disease group cancer (Genetic Association Database)
metabolic syndrome x; obesity, morbid: ADIPOQ, ADRB3
  disease cluster belonging to disease group metabolic (Genetic Association Database)
triglycerides; lipoproteins: PPARA
  disease cluster belonging to disease group metabolic (Genetic Association Database)
colorectal neoplasms; colorectal neoplasms, hereditary nonpolyposis; recurrence: MLH1, MSH2
  disease cluster belonging to disease group cancer (Genetic Association Database)
acquired immunodeficiency syndrome; kaposi sarcoma; lymphoma, aids-related; sarcoma, kaposi: APOE
  disease cluster belonging to disease group infection (Genetic Association Database)
activated protein c resistance; thrombophilia; venous thrombosis: F5
  disease cluster belonging to disease group cardiovascular (Genetic Association Database)
neoplasm metastasis; recurrence; stomach neoplasms: IGFBP3
  disease cluster belonging to disease group cancer (Genetic Association Database)
alpha-2-macroglobulin concentration obesity: A2M
  disease cluster belonging to disease group metabolic (Genetic Association Database)
mean forced vital capacity from 2 exams: COL1A2
  disease cluster belonging to disease group cardiovascular (Genetic Association Database)
birth weight; diabetes mellitus type ii; diabetes mellitus, type 2; thinness: GCK, INS
  disease cluster belonging to disease group unknown (Genetic Association Database)
coronary thrombosis; graft occlusion, vascular; myocardial infarction: CYP2C19
  disease cluster belonging to disease group cardiovascular (Genetic Association Database)
choroid diseases; macular degeneration; peripheral vascular diseases; retinal neovascularization: ARMS2, CFH
  disease cluster belonging to disease group vision (Genetic Association Database)
